Disease: Pancreatic toxicity
Species: Homo sapiens
Database: DisGeNET, all sources
UMLS: C3888789
Class: Disease or Syndrome

Score below 0.1, mostly text-mined (8):
BTK, EGFR, PC, POLG, TNF, MIR216A, MIR217, MIR375
